# polyamine oxidase activity

Organism: Xenopus tropicalis
Source: Gene Ontology annotations
Aspect: molecular function
Evidence codes: IBA biological aspect of ancestor; IEA electronic annotation

Catalysis of the oxidative degradation or interconversion of polyamines.

Genes annotated directly (3):
- smox (spermine oxidase): enables, IEA; IBA
- XB5760632 (provisional ortholog of polyamine oxidase): enables, IBA
- LOC100145496: enables, IBA

Identifier: GO:0046592
Parent terms: is a oxidoreductase activity, acting on the CH-NH group of donors, oxygen as acceptor
Child terms with annotated genes: spermine oxidase activity (1); N(1)-acetylpolyamine oxidase activity (1)
